Disease: mitochondrial complex IV deficiency nuclear type 9
Species: Homo sapiens
Database: Rat Genome Database disease ontology annotations
Description: A COX deficiency, infantile mitochondrial myopathy that has material basis in homozygous mutation in the COA5 gene on chromosome 2q11.
Identifier: DOID:0080359
Synonyms: CEMCOX3; fatal infantile cardioencephalomyopathy due to cytochrome c oxidase (COX) deficiency-3; fatal infantile cardioencephalomyopathy due to cytochrome c oxidase deficiency 3; MC4DN9
Parent terms: is a COX deficiency, infantile mitochondrial myopathy; is a autosomal recessive disease
Evidence codes: IAGP association of genotype and phenotype

Genes annotated directly (1):
- COA5 (cytochrome c oxidase assembly factor 5): IAGP from ClinVar; IAGP from OMIM
